Organism: Homo sapiens
Source: miEAA, NPInter mature

microRNAs (49):
- hsa-miR-28-3p
- hsa-miR-19a-3p
- hsa-miR-6835-3p
- hsa-miR-3168
- hsa-miR-1271-5p
- hsa-miR-330-3p
- hsa-miR-326
- hsa-miR-218-1-3p
- hsa-miR-182-3p
- hsa-miR-34a-3p
- hsa-miR-22-3p
- hsa-miR-497-3p
- hsa-miR-939-5p
- hsa-miR-6088
- hsa-miR-518a-3p
- hsa-miR-3130-3p
- hsa-miR-527
- hsa-miR-593-3p
- hsa-miR-487b-3p
- hsa-miR-29b-2-5p
- hsa-miR-192-3p
- hsa-miR-4277
- hsa-miR-424-5p
- hsa-miR-455-3p
- hsa-miR-4770
- hsa-miR-101-3p
- hsa-miR-708-3p
- hsa-miR-301a-3p
- hsa-miR-877-3p
- hsa-miR-1912-3p
- hsa-miR-130a-3p
- hsa-miR-29a-3p
- hsa-miR-96-3p
- hsa-miR-3666
- hsa-miR-186-3p
- hsa-miR-143-3p
- hsa-miR-19b-1-5p
- hsa-miR-16-1-3p
- hsa-miR-29c-3p
- hsa-miR-548c-3p
- hsa-miR-130b-3p
- hsa-miR-767-3p
- hsa-miR-301b-3p
- hsa-miR-15b-5p
- hsa-miR-454-3p
- hsa-miR-503-3p
- hsa-miR-4295
- hsa-miR-140-3p
- hsa-miR-3139

microRNA set: TTYH3
